# transmembrane signaling receptor activity

Organism: Canis lupus familiaris
Source: Gene Ontology annotations
Aspect: molecular function
Further genes annotated only to more specific terms: 1266
Evidence codes: IBA biological aspect of ancestor; IEA electronic annotation; ISS sequence or structural similarity

Combining with an extracellular or intracellular signal and transmitting the signal from one side of the membrane to the other to initiate a change in cell activity or state as part of signal transduction.

Genes annotated directly (4):
- TLR2 (toll like receptor 2): contributes to, IEA | enables, IEA
- CD79B (CD79b molecule): contributes to, IBA | enables, IEA
- CD79A (CD79a molecule): contributes to, IBA | enables, IEA
- TRPV1 (transient receptor potential cation channel subfamily V member 1): enables, ISS

Genes annotated directly: enables, IEA (152):
A0A8I3NGL1, ADCYAP1R1, ADGRA1, ADGRA2, ADGRA3, ADGRB1, ADGRB2, ADGRB3, ADGRD1, ADGRE1, ADGRE2, ADGRE3, ADGRE5, ADGRF1, ADGRF2, ADGRF3, ADGRF4, ADGRF5, ADGRG1, ADGRG2, ADGRG3, ADGRG4, ADGRG5, ADGRG6, ADGRG7,
ADGRL1, ADGRL2, ADGRL3, ADGRL4, ADGRV1, CALCR, CALCRL, CD160, CD247, CD27, CD28, CELSR1, CELSR3, CHRNA1, CHRNA10, CHRNA2, CHRNA3, CHRNA4, CHRNA5, CHRNA6, CHRNA7, CHRNA9, CHRNB1, CHRNB2, CHRNB3,
CHRNB4, CHRND, CHRNE, CHRNG, CLEC12A, CLEC1B, CRHR1, CRHR2, EGFR, EMR4, EPHB3, EPOR, ERBB3, FAS, FCER1A, FCER1G, FCGR1A, FCGR2B, FCMR, FCRL1, FCRL2, FCRL5, FCRLA, FLT3, FZD1,
FZD10, FZD2, FZD3, FZD4, FZD5, FZD6, FZD7, FZD8, FZD9, GABBR1, GABBR2, GABRA1, GABRA2, GABRA3, GABRA4, GABRA5, GABRA6, GABRB1, GABRB2, GABRB3, GABRD, GABRE, GABRG1, GABRG2, GABRG3,
GABRP, GABRQ, GABRR2, GCGR, GHRHR, GIPR, GLP1R, GLP2R, GLRA1, GLRA2, GLRA3, GLRA4, GLRB, GPR156, GPR157, GPR158, HTR3A, HTR3B, HTR3C, HTR3E, IL21R, IL27RA, ITGAL, LGR4, LGR5,
LMBR1, LOC478649, LOC478984, LOC484897, LOC488101, LRP8, MRGPRX, NOTCH1, PLXNB2, PTH1R, PTH2R, RYK, SCTR, SMO, SPN, TAAR5, TGFBR3, THBD, TLR1, TLR3, TLR4, TNFRSF11A, TNFRSF8, TREM2, VIPR1,
VIPR2, ZACN

Genes annotated directly: enables, IEA; IBA (5):
CD3D CD3G CD44 CD72 NFAM1

Genes annotated directly: enables, IBA; IEA (30):
- LOC100686047 (protein CD300H-like)
- MRC1 (mannose receptor C-type 1)
- TREM1 (triggering receptor expressed on myeloid cells 1)
- ANTXR2 (ANTXR cell adhesion molecule 2)
- CD300LG (CD300 molecule like family member g)
- CD300LF (CD300 molecule like family member f)
- FCAMR (Fc alpha and mu receptor)
- LYVE1 (lymphatic vessel endothelial hyaluronan receptor 1)
- LOC100855449 (CMRF35-like molecule 5)
- PECAM1 (platelet and endothelial cell adhesion molecule 1)
- LOC490399 (Fc receptor-like protein 2)
- PIGR (polymeric immunoglobulin receptor)
- LAG3 (lymphocyte activating 3)
- ANTXR1 (ANTXR cell adhesion molecule 1)
- CD69 (CD69 molecule)
- ANTXRL (ANTXR like)
- FCRLB (Fc receptor like B)
- FCRL4 (Fc receptor like 4)
- LMBR1L (limb development membrane protein 1 like)
- A0A8I3PCP6
- HAVCR2 (hepatitis A virus cellular receptor 2)
- LOC111092726 (natural killer cells antigen CD94-like)
- LOC100686711 (CMRF35-like molecule 7)
- CD3E (CD3 epsilon subunit of T-cell receptor complex)
- A0A8I3P5B9
- LOC119873404 (CMRF35-like molecule 7)
- FCRL6 (Fc receptor like 6)
- CD300E (CD300e molecule)
- LOC609800 (CMRF35-like molecule 6)
- A0A8I3NVJ3

Genes annotated directly: enables, IBA (20):
LOC100683252 MILR1 PLA2R1 NRXN3 LY75 A1BG LOC484314 NRXN2 A0A8I3PNS2 LOC119866326 LOC100687968 LOC100686271 LAIR1 MRC2 GP6 PILRA LOC119875990 LOC106559612 KREMEN1 A0A8I3PXC6

Identifier: GO:0004888
Synonyms: transmembrane signalling receptor activity
Parent terms: is a signaling receptor activity
Child terms with annotated genes: opsonin receptor activity (3); complement receptor activity (9); cytokine receptor activity (97); G protein-coupled receptor activity (1119); olfactory receptor activity (735); osmosensor activity (3); death receptor activity (8); netrin receptor activity (5); axon guidance receptor activity (12); glutamate receptor activity (23); hedgehog receptor activity (2); sulfonylurea receptor activity (2); taste receptor activity (21); acetylcholine receptor activity (18); nucleotide receptor activity (18); latrotoxin receptor activity (1); GABA receptor activity (21); semaphorin receptor activity (11); transmembrane receptor protein phosphatase activity (1); transmembrane receptor protein kinase activity (71); immunoglobulin receptor activity (7); MHC class I receptor activity (9); MHC class Ib receptor activity (2); MHC class II receptor activity (3); apolipoprotein A-I receptor activity (2); collagen receptor activity (6); neuregulin receptor activity (2); Wnt receptor activity (16); serotonin receptor activity (6)
